prolactinoma
Rattus norvegicus, Alliance of Genome Resources disease annotations

A pituitary adenoma which secretes PROLACTIN, leading to HYPERPROLACTINEMIA. Clinical manifestations include AMENORRHEA; GALACTORRHEA; IMPOTENCE; HEADACHE; visual disturbances; and CEREBROSPINAL FLUID RHINORRHEA.

Identifier: DOID:5394
Synonyms: lactotroph adenoma; lactotroph adenomas; Macroprolactinoma; macroprolactinomas; Microprolactinoma; microprolactinomas
Parent terms: is a functioning pituitary adenoma
Evidence codes: IAGP association of genotype and phenotype; IEA electronic annotation; IEP expression pattern

Associated genes (20):
- Bmp4 (bone morphogenetic protein 4): marker via orthology, IEA based on BMP4 (Hsa) | marker, IEP PMID:12552124
- Cebpd (CCAAT/enhancer binding protein delta): marker via orthology, IEA based on CEBPD (Hsa) | marker, IEP PMID:21980073
- Egfr (epidermal growth factor receptor): implicated via orthology, IEA based on EGFR (Hsa)
- Hpgd (15-hydroxyprostaglandin dehydrogenase): marker via orthology, IEA based on HPGD (Hsa)
- Men1 (menin 1): implicated via orthology, IEA based on Men1 (Mmu)
- Myc (MYC proto-oncogene, bHLH transcription factor): marker, IEP PMID:22635680; IEP PMID:21980073
- Npy5r (neuropeptide Y receptor Y5): marker, IEP PMID:11026575
- Prl (prolactin): implicated, IAGP PMID:17260475 | marker, IEP PMID:17260475 | marker via orthology, IEA based on PRL (Hsa)
- Prl2a1 (prolactin family 2, subfamily A, member 1): marker via orthology, IEA based on PRL (Hsa)
- Prl2b1 (prolactin family 2, subfamily B, member 1): marker via orthology, IEA based on PRL (Hsa)
- Prl2c1 (prolactin family 2, subfamily C, member 1): marker via orthology, IEA based on PRL (Hsa)
- Prl3b1 (prolactin family 3, subfamily B, member 1): marker via orthology, IEA based on PRL (Hsa)
- Prl3d4 (prolactin family 3, subfamily D, member 4): marker via orthology, IEA based on PRL (Hsa)
- Prl7a1l-ps1 (prolactin family 7, subfamily a, member 1 like, pseudogene): marker via orthology, IEA based on PRL (Hsa)
- Prl7a3 (prolactin family 7, subfamily A, member 3): marker via orthology, IEA based on PRL (Hsa)
- Prl7a4 (prolactin family 7, subfamily A, member 4): marker via orthology, IEA based on PRL (Hsa)
- Prl7c1 (prolactin family 7, subfamily c, member 1): marker via orthology, IEA based on PRL (Hsa)
- Prl8a5 (prolactin family 8, subfamily A, member 5): marker via orthology, IEA based on PRL (Hsa)
- Prl8a7 (prolactin family 8, subfamily A, member 7): marker via orthology, IEA based on PRL (Hsa)
- Ptgs2 (prostaglandin-endoperoxide synthase 2): marker via orthology, IEA based on PTGS2 (Hsa)
